Organism: Rattus norvegicus
Source: Gene Ontology annotations
Aspect: biological process
Evidence codes: IEA electronic annotation; ISO sequence orthology; ISS sequence or structural similarity

Genes annotated directly (6):
- Gnaq (G protein subunit alpha q): involved in, IEA; ISO
- Mrgprd (MAS related GPR family member D): involved in, ISS; ISO
- Mrgprx1 (MAS related GPR family member X1): involved in, ISS; IEA; ISO
- Penk (proenkephalin): involved in, IEA; ISO
- Blvra (biliverdin reductase A): acts upstream of or within, ISO
- Mrgprx3 (MAS related GPR family member X3): acts upstream of or within, ISO | involved in, ISO

Genes annotated directly: involved in, ISO (4):
Ctss, Nmb, Scn11a, Sult2a1

GO term: sensory perception of itch
A sensory perception which causes the desire or reflex to scratch.
Identifier: GO:0160025
Synonyms: pruritus
Parent terms: is a sensory perception
